# PMC12828823-BLOODA_ADV-2025-017980-mmc1.pdf-3-GATA2_GATA2

Organism: Homo sapiens
Source: Harmonizome dataset Rummagene Transcription Factor Associations 2026
Set type: transcription factor
Association: gene-transcription factor associations from automated text-mining of biomedical literature
Measurement: association by text-mining

Genes (32):
KDM6A, JAK2, HRAS, JAK3, IDH2, IL2RG, KAT6A, GNB1, GSKIP, HNRNPK, MAP3K1, JARID2, HBS1L, JAK1, KIT, L3MBTL1, HOXD11, HMGA2, MBD4, KRAS, GNAS, GFI1, HOXD13, HLA-A, IDH1,
KMT2A, KMT2E, MAP2K1, HOXA11, KMT2C, HSPA9, IL7R

Study: PMC12828823
